# TG(16:1(9Z)/18:3(9Z,12Z,15Z)/22:1(13Z))

Organism: Homo sapiens
Source: Harmonizome dataset HMDB Metabolites of Enzymes
Set type: metabolite
Association: protein-metabolite associations by manual literature curation
Measurement: association by literature curation

Genes (34):
CPT1A, LIPA, PNLIP, PLB1, MOGAT3, APOB, LPL, MTTP, CES1, APOC3, LIPE, CPT2, CETP, APOA1, APOA5, DGAT2, PNPLA3, PNPLA4, CPT1B, MGLL, CD36, LIPC, APOE, LIPG, PNLIPRP1,
MOGAT2, DGAT1, APOA4, PNLIPRP2, CEL, LIPF, MOGAT1, SLC27A1, P4HB

Link: http://www.hmdb.ca/metabolites/HMDB48924
